morphogenesis of a branching epithelium
Homo sapiens, miEAA, miRPathDB GO Biological process mature

microRNAs (47):
hsa-miR-101-3p hsa-miR-125a-5p hsa-miR-125b-5p hsa-miR-126-3p hsa-miR-130a-3p hsa-miR-133b hsa-miR-145-5p hsa-miR-148a-3p hsa-miR-148b-3p hsa-miR-152-3p hsa-miR-185-5p hsa-miR-196b-5p hsa-miR-198 hsa-miR-199a-3p hsa-miR-199a-5p hsa-miR-19a-3p hsa-miR-200a-3p hsa-miR-200b-3p hsa-miR-200c-3p hsa-miR-203a-3p hsa-miR-205-5p hsa-miR-206 hsa-miR-21-5p hsa-miR-22-3p hsa-miR-27a-3p
hsa-miR-29a-3p hsa-miR-29b-3p hsa-miR-29c-3p hsa-miR-302d-5p hsa-miR-30b-5p hsa-miR-30c-5p hsa-miR-31-5p hsa-miR-33b-5p hsa-miR-34a-3p hsa-miR-34a-5p hsa-miR-34b-5p hsa-miR-34c-5p hsa-miR-378a-3p hsa-miR-429 hsa-miR-448 hsa-miR-451a hsa-miR-487b-3p hsa-miR-488-5p hsa-miR-505-3p hsa-miR-574-3p hsa-miR-744-5p hsa-miR-96-5p
